# regulation of mitotic cell cycle

Organism: Dictyostelium discoideum
Source: Gene Ontology annotations
Aspect: biological process
Evidence codes: IBA biological aspect of ancestor; IGI genetic interaction; IMP mutant phenotype

Any process that modulates the rate or extent of progress through the mitotic cell cycle.

Genes annotated directly (3):
- adprt1A (NAD+ ADP-ribosyltransferase): involved in, IGI with adprt1A PMID:35027540
- gcsA (gamma glutamylcysteine synthetase): acts upstream of or within, IMP PMID:15993406
- H3b (histone H3): involved in, IMP PMID:35027540

Genes annotated directly: involved in, IBA (9):
cdc26 DDB_G0270446 DDB_G0272282 DDB_G0278255 DDB_G0280717 DDB_G0286841 DDB_G0287745 DDB_G0293276 pkgA

Further genes annotated to more specific terms (48):
- anapc11 (anaphase promoting complex subunit 11)
- anapc5 (anaphase promoting complex subunit 5)
- anapc6 (TPR repeat-containing protein)
- anapc8 (anaphase promoting complex subunit 8)
- bub1 (BUB family protein kinase)
- bub3 (WD40 repeat-containing protein)
- cdc25 (rhodanese-like domain-containing protein)
- cut5 (BRCT domain-containing protein)
- DDB_G0268216 (hypothetical protein)
- DDB_G0269744 (hypothetical protein)
- DDB_G0270150 (centrosomal protein 103 kDa)
- DDB_G0273201 (DNA-binding HORMA domain-containing protein)
- DDB_G0273727 (DNA-binding HORMA domain-containing protein)
- DDB_G0274195 (hypothetical protein)
- DDB_G0278431 (hypothetical protein)
- DDB_G0278845 (NDR family protein kinase)
- DDB_G0279177 (hypothetical protein)
- DDB_G0279223 (OB fold-containing protein, nucleic acid binding)
- DDB_G0279263 (hypothetical protein)
- DDB_G0279597 (hypothetical protein)
- DDB_G0283337 (ankyrin repeat-containing protein)
- DDB_G0284139 (hypothetical protein)
- DDB_G0284175 (hypothetical protein)
- DDB_G0284227 (hypothetical protein)
- DDB_G0284387 (hypothetical protein)
- DDB_G0285401 (hypothetical protein)
- DDB_G0286405 (hypothetical protein)
- DDB_G0288367 (hypothetical protein)
- DDB_G0291133 (WEE1 family protein kinase)
- DDB_G0291842 (WEE1 family protein kinase)
- DDB_G0293300 (hypothetical protein)
- DDB_G0295735 (transmembrane protein)
- fhkB (FHA domain-containing protein)
- fhkD (FHA domain-containing protein)
- hus1 (checkpoint clamp complex protein)
- mad1 (mitotic spindle assembly checkpoint protein 1)
- mps1 (TTK family protein kinase)
- mre11 (3'-5' exonuclease)
- mus81 (crossover junction endonuclease)
- ndrC (NDR family protein kinase)
- ndrD (NDR family protein kinase)
- numA (calmodulin-binding protein)
- prpf4B (DYRK family protein kinase)
- psmE3 (proteasome activator 28 subunit)
- rad17 (hypothetical protein)
- rad9 (component of 9-1-1 complex)
- rblA (Rb-like protein)
- ube2c (ubiquitin-conjugating enzyme E2)

Identifier: GO:0007346
Synonyms: mitotic cell cycle modulation; mitotic cell cycle regulation; modulation of mitotic cell cycle progression; regulation of mitotic cell cycle progression; regulation of progression through mitotic cell cycle
Parent terms: is a regulation of cell cycle
Regulates: regulates mitotic cell cycle
Child terms with annotated genes: regulation of mitotic nuclear division (15); negative regulation of mitotic cell cycle (33); positive regulation of mitotic cell cycle (5); regulation of mitotic cell cycle phase transition (37); regulation of mitotic spindle checkpoint (1)
